# GO0032851 positive regulation of rab gtpase activity

Organism: Mus musculus
Source: miEAA, miRWalk GO mature

microRNAs (7):
- mmu-miR-136-5p
- mmu-miR-149-5p
- mmu-miR-17-5p
- mmu-miR-24-3p
- mmu-miR-30e-5p
- mmu-miR-324-3p
- mmu-miR-340-5p
